mitotic DNA replication checkpoint signaling
Bos taurus, Gene Ontology annotations

A signal transduction process that contributes to a mitotic DNA replication checkpoint.

Identifier: GO:0033314
Synonyms: mitotic cell cycle DNA replication checkpoint; mitotic DNA replication checkpoint; S-M checkpoint; S-M DNA replication checkpoint; signal transduction involved in S-M checkpoint
Parent terms: is a DNA replication checkpoint signaling; is a mitotic DNA integrity checkpoint signaling; is a mitotic G2/M transition checkpoint
Aspect: biological process
Evidence codes: IBA biological aspect of ancestor; IEA electronic annotation

Genes annotated directly (5):
- TICRR (TOPBP1 interacting checkpoint and replication regulator): involved in, IEA; IBA
- CLSPN (claspin): involved in, IBA; IEA
- DONSON (DNA replication fork stabilization factor DONSON): involved in, IEA
- TOPBP1 (DNA topoisomerase II binding protein 1): involved in, IBA
- NAE1 (NEDD8 activating enzyme E1 subunit 1): involved in, IEA
